Disease: myofibrillar myopathy 4
Species: Caenorhabditis elegans
Database: Alliance of Genome Resources disease annotations
Description: A myofibrillar myopathy that has material basis in heterozygous mutation in the ZASP gene on chromosome 10.
Identifier: DOID:0080095
Synonyms: MARKESBERY-GRIGGS DISTAL MYOPATHY; MFM4; zaspopathy
Parent terms: is a autosomal dominant disease; is a myofibrillar myopathy
Evidence codes: IEA electronic annotation

Associated genes (1):
- alp-1 (LIM zinc-binding domain-containing protein;PDZ and LIM domain protein Zasp): implicated via orthology, IEA based on LDB3 (Hsa), Zasp52 (Dme)
